centrosome attachment defective early emb
Caenorhabditis elegans, WormBase phenotype annotations

Centrosomes detach from the male pronucleus.

Identifier: WBPhenotype:0000771
Parent terms: is a embryonic cell morphology variant; is a early embryonic lethal; is a centrosome biogenesis variant

Genes whose perturbation gives this phenotype (5):
- dli-1 (Dynein light intermediate chain): (RNAi) WBPaper00004901
- lem-2 (LEM protein 2): (allele) WBPaper00046424
- lis-1 (Lissencephaly-1 homolog): (RNAi) WBPaper00024358
- sun-1 (Sun domain-containing protein 1): (RNAi) WBPaper00025054
- zyg-12 (Zygote defective protein 12): (RNAi) WBPaper00025054
